Compound: AZ044
Species: Homo sapiens
Database: Probes & Drugs

Targets (4):
- PI4KA (phosphatidylinositol 4-kinase alpha): biochemical pActivity 9.0
- PI4KB (phosphatidylinositol 4-kinase beta): cellular pActivity 6.6
- PIK3CA (phosphatidylinositol-4,5-bisphosphate 3-kinase catalytic subunit alpha): biochemical pActivity 4.0
- PIK3CG (phosphatidylinositol-4,5-bisphosphate 3-kinase catalytic subunit gamma): biochemical pActivity 5.0
